# increased bone marrow cell number

Organism: Mus musculus (genes given as human orthologs)
Source: Harmonizome dataset MPO Gene-Phenotype Associations
Set type: phenotype
Association: gene-phenotype associations from phenotyping studies of knockout mice
Measurement: association by various assays depending on phenotype

increased number of cells that make up the core cavities of bones when compared to the normal state (Mammalian Phenotype Ontology, MP_0000321)

Genes (39):
- ASXL1 (ASXL transcriptional regulator 1)
- CCNE1 (cyclin E1)
- CD47 (CD47 molecule)
- CDKN2C (cyclin dependent kinase inhibitor 2C)
- CEBPB (CCAAT enhancer binding protein beta)
- CEBPE (CCAAT enhancer binding protein epsilon)
- CNN2 (calponin 2)
- CREBBP (CREB binding lysine acetyltransferase)
- CSF3R (colony stimulating factor 3 receptor)
- DCC (DCC netrin 1 receptor)
- DIAPH1 (diaphanous related formin 1)
- EGR1 (early growth response 1)
- ESR2 (estrogen receptor 2)
- FLT3 (fms related receptor tyrosine kinase 3)
- GNRH1 (gonadotropin releasing hormone 1)
- HTR3A (5-hydroxytryptamine receptor 3A)
- IRF8 (interferon regulatory factor 8)
- ITGB2 (integrin subunit beta 2)
- JAM2 (junctional adhesion molecule 2)
- LCN2 (lipocalin 2)
- LIG1 (DNA ligase 1)
- MPZL3 (myelin protein zero like 3)
- MYB (MYB proto-oncogene, transcription factor)
- NFKBIA (NFKB inhibitor alpha)
- NPM1 (nucleophosmin 1)
- PRKDC (protein kinase, DNA-activated, catalytic subunit)
- RBL1 (RB transcriptional corepressor like 1)
- RELB (RELB proto-oncogene, NF-kB subunit)
- SAMD9L (sterile alpha motif domain containing 9 like)
- SH2B3 (SH2B adaptor protein 3)
- SHARPIN (SHANK associated RH domain interactor)
- SIPA1 (signal-induced proliferation-associated 1)
- SMAP1 (small ArfGAP 1)
- SPI1 (Spi-1 proto-oncogene)
- SPP1 (secreted phosphoprotein 1)
- SPTA1 (spectrin alpha, erythrocytic 1)
- TET2 (tet methylcytosine dioxygenase 2)
- TOMM5 (translocase of outer mitochondrial membrane 5)
- UROS (uroporphyrinogen III synthase)

Link: http://www.informatics.jax.org/searches/Phat.cgi?id=MP:0000321
